Transcription factor: ZNF572 (zinc finger protein 572)
Species: Homo sapiens
Database: ChEA3 tissue library, prostate
Content: genes co-expressed with the factor in samples of this tissue

Co-expressed genes (300):
AGXT2, MROH2B, KCNS2, ATP8B5P, NARS1P2, C2orf78, AP004289.2, RP6-22P16.1, RP11-959I15.1, NR3C1, GABRR3, RP1-97D16.1, RP4-808O4.2, CTD-2571E19.3, AC018442.1, AC112198.1, ODF1, RP11-1082L8.1, BMI1P1, RP11-560A7.1, DCSTAMP, RP11-1E11.2, C8orf88, RGS22, GOLGA8CP,
ICE1, WDR41, TMEM270, MTCO1P8, RP11-417J1.3, SPATA31D1, SVOPL, TMCC1P1, MDFIC, ARL4AP2, OR6K5P, RP11-790J24.2, SPATA31D5P, SLC6A18, AC093084.1, AL772307.1, RP11-350G8.4, RP11-346C16.1, RP11-552E4.3, NNT, RIPPLY2, RP11-241J12.1, HTR4, EIF4BP4, PDZD9,
RP11-53M11.5, KRT8P30, UGT8, AP004290.1, LYPD2, OR2A5, ZNF560, TERF1P5, AC010731.6, CLPSL1, RPSAP43, MTRR, MAPRE1P3, RP11-578O24.2, CFAP144P2, RP11-686D22.3, AC100821.1, RP11-220I1.4, DEFT1P, MTCO1P5, AC093166.1, PRL, AC013429.4, GYPB, OR7E100P,
TRBV7-7, RP11-148O7.2, PPP1R2B, RP11-311H10.7, RP11-87N24.1, TRBJ2-3, IGKV2D-30, NDUFB4P1, RP11-274B21.5, ENPP7P11, YR211F11.2, RP11-492M19.3, MTCO1P29, KCNQ3, CTD-2290C23.1, HTR3C, TRPC7, RPL7L1P8, RP11-12N13.1, HCRTR2, KB-1073A2.1, CFAP53P1, RP11-43P8.2, RP11-359H3.1, RP5-1003J2.4,
RP11-541E12.1, BOLA2P3, STARD8, LRP12, MTND4P8, PGM5P4, TUBB3P1, AP004289.1, GPR20, RP1-153P14.3, MRPL9P1, RP11-132M7.2, RP11-678D18.1, CTD-2278B20.1, TRGVA, PHKG1P2, PRSS37, BOLA3P4, RP3-329A5.1, PDLIM1P4, PURG, RP1-66H9.1, CICP10, RBM22P4, NKX6-3,
RP13-347D8.7, SPATA31D4, TRGJP1, LVRN, CTD-2182N23.1, RP11-62G11.1, LRTM3, SPCS2P3, AC024162.2, CTB-152G17.5, RP11-402L5.2, TRGVB, RP11-12D24.6, CTC-451A6.5, HCN1, RP4-778K6.1, RP11-346C16.2, RP11-208G20.3, TRH, POM121L4P, AC125634.1, TRBV7-8, NAMPTP1, HOXA10-HOXA9, AC083822.2,
HTR1E, CTA-313A17.5, RP11-458I4.2, DEFA1, IGKV5-2, RP11-193I22.2, B3GALNT2P1, AC005237.2, HRCT1, DNAJC19P8, RP11-1396O13.1, RP5-1047A19.6, FBXO43, RP3-382I10.3, ANKRD66, RP11-485M7.1, KLF4P1, HMGB1P17, GABRA4, HNRNPA1P22, MRPL42P2, FGF2, FAUP2, SCN2A, OR2A13P,
HMGN2P24, RPS3AP14, RP11-802O23.4, RP11-17P16.2, RPS14P4, DPY19L1, AC004840.8, POGLUT3, SPACDR, RP11-313I2.5, RPL36AP29, RP11-480N24.4, CCT7P1, SCRN1, AC008264.4, RP11-392O18.2, AC072052.7, NEUROG2, CTD-2339M3.1, RP11-588L15.1, RP11-674E16.1, RP4-744I24.4, LAGE3P1, LDHAL6CP, RPS23P9,
EPO, OR7E154P, RP11-277I20.3, IGKV1D-12, ZBTB38, SPATA31D2P, OR6K2, RPL23AP84, PNMA2, RP11-357G3.2, RFX6, RP11-71H17.1, OR7G2, GOLGA8F, OR4M1, UGT1A10, RICTOR, RPS26P21, OR1F12P, PRNT, SLFN12, RP3-340B19.2, IGKV2-38, RP11-333E13.2, RP11-863K10.4,
SLC10A5P1, PRTFDC1, RP3-418A9.3, LGSN, OSTCP8, KIF4B, TTC33, PABPC1P6, ZBTB35, OR2S1P, PKMP3, RP5-933K21.2, RP11-537I16.2, RP3-359N14.1, RP11-747I9.1, DDX43P1, IGKV3D-11, KB-1396H2.2, LHCGR, MTCYBP20, SLFN11, ERAP2, ANKRD33B, BCAT1, AC005255.5,
ZBTB8OSP1, RP13-977E11.1, AC023271.1, RP11-12A2.1, PCDHB17P, RP11-265B8.5, POU5F1B, RP11-432B6.1, MFF, RP11-497J7.4, WDR86, FANCL, CPM, RP11-321E2.2, OR4A14P, ALX1, RAB31, TATDN2P3, RP5-966M1.5, AKR1B1, RP11-25D10.1, DPY19L1P1, CRYGN, AL121657.4, BET1,
CEP120, CTD-2516K3.3, SPATA31F2P, CA1, ERBIN, RP11-20L24.1, AGFG1, CNTNAP3P5, THUMPD2, AC096579.13, DLX6, DPP8, PLA2G7, SNTB1, AC013461.1, WASHC5, RP11-592P9.3, RP11-374M1.11, MEP1A, PTGR1, GOLPH3, NPAP1P6, EDA2R, SDCBPP2, LTO1P1
